# positive regulation of transcription initiation from RNA polymerase II promoter (GO:0060261)

Organism: Drosophila melanogaster
Source: FlyEnrichr library GO Biological Process 2018
Set type: genes annotated to a Gene Ontology biological process

Genes (15):
Nup98-96, Rpt1, Rpt2, Rpt3, Rpt3R, Rpt4, Rpt4R, Rpt5, Rpt6, Rpt6R, Sec13, Ssb-c31a, Taf1, Taf2, Tbp
